NEDD4L
Homo sapiens, Harmonizome dataset Pathway Commons Protein-Protein Interactions

neural precursor cell expressed, developmentally down-regulated 4-like, E3 ubiquitin protein ligase. This gene encodes a member of the Nedd4 family of HECT domain E3 ubiquitin ligases. HECT domain E3 ubiquitin ligases transfer ubiquitin from E2 ubiquitin-conjugating enzymes to protein substrates, thus targeting specific proteins for lysosomal degradation. The encoded protein mediates the ubiquitination of multiple target substrates and plays a critical role in epithelial sodium transport by regulating the cell surface expression of the epithelial sodium channel, ENaC. Single nucleotide polymorphisms in this gene may be associated with essential hypertension. Alternatively spliced transcript variants encoding multiple isoforms have been observed for this gene. [provided by RefSeq, Mar 2012] (NCBI Entrez Gene Database, 23327)

Link: http://www.ncbi.nlm.nih.gov/gene/23327
Set type: interacting protein
Association: protein-protein associations from low-throughput or high-throughput protein-protein interaction data
Measurement: association by data aggregation

Genes (227):
SLC9A3 LAPTM5 DAPK3 SMAD6 YY1 DDB1 UBE2J2 SERPINF1 ROBO3 KCNAB2 SGK2 PRKX MPP7 YWHAH SMAD3 UBE2N ABCD3 MAGEB1 CDK3 UBAC1 RPL30 SCAMP3 FKBP3 CAMK1D RPS6KB2
WNK3 UBE2D2 ACBD5 STIP1 NF2 PRR16 LONP2 RAF1 HGS IFRD2 TCAF1 NHP2 DPY19L1 ATP1B1 CEP170 MAP2 ZC3HAV1L RAPGEF2 KCNAB3 UBC BIRC2 SCN5A TARBP2 CSTF1 PPIA
MAPKAPK3 AICDA MARK2 DYNLL2 TMA16 DCAF11 UBE2E3 SLC11A2 DLG1 ARRDC4 COMT H1-0 UBE2D1 DYNLL1 SCLT1 NT5DC2 MT2A YWHAZ TBC1D7 CHLSN ZDHHC3 TRIM41 PSMD4 DPY19L3 CCDC47
TMEM160 TTYH2 MRPL19 YWHAG MTCH2 DYNC1H1 DZIP3 FOXK2 BRAF SNCA UBB AMOTL1 ARRDC3 KCNAB1 ANKRD13A BBX PEG10 DECR2 PBX1 ELAVL1 SRMS RNF11 RBBP7 UBA52 EFEMP2
RNF7 MAP3K3 ACVR1B PTGR3 DYNC1I2 TSC22D3 ARHGDIA YAP1 CLIC2 MOGS KCNQ1 DCAF1 GOLPH3 UBE2L3 MPDZ SPAG8 NSRP1 KCNB1 APBB1 PTCH1 NDFIP2 WBP2 SCNN1G TTYH3 MATR3
ADAP2 OCLN AMOT FOXK1 SIVA1 MOB3A YWHAB CDC34 HCN1 IRAK2 DIABLO RASL10B TOM1L1 SMAD2 IRAK1 CYP26B1 XIAP RANBP10 TAF1B LIN7A YWHAQ MERTK DYRK3 NPC2 MED28
DYNC1LI1 WNK4 AGPS SCD TCEAL2 IKBKB TOLLIP KCNH2 NDFIP1 RLIM SCNN1A UIMC1 WRNIP1 SLC7A7 ACY3 ABCB6 KIF3B ABCB10 SFN SCNN1B PRRG1 ANKHD1 CDK5 RASL11B TNK2
LIN7C PRKACA NTRK1 FBXL15 BAG3 UBE2K STK40 DDX54 PALS1 STAC BMPR1A ITCH NUDT16L1 NIN DMTN KIFC3 FGF12 CACNB1 UBE2E1 RPS27A SENP2 APEX2 NOTCH1 SGK1 MAP3K5
SGK3 UBE2D3 CYBRD1 VDAC2 CUEDC1 SCNN1D MAP3K2 CAV3 AURKC MAGED1 PIP4P2 MINK1 TMEM11 AATF TGFB1I1 DDA1 ABL2 NR3C1 ABL1 HAT1 PYM1 GORAB HAX1 SMAD7 AKT3
NDUFS8 WNK1
